Organism: Rattus norvegicus
Source: Gene Ontology annotations
Aspect: biological process
Evidence codes: IBA biological aspect of ancestor; IDA direct assay; ISO sequence orthology

Genes annotated directly (3):
- Gla (galactosidase, alpha): acts upstream of or within, ISO
- Lct (lactase): involved in, IDA PMID:4752949
- Gba3 (glucosylceramidase beta 3): involved in, IBA

Further genes annotated to more specific terms (4):
Galc, Gba1, Gba2, Psap

GO term: glycosylceramide catabolic process
The chemical reactions and pathways resulting in the breakdown of glycosylceramides, any compound formed by the replacement of the glycosidic hydroxyl group of a cyclic form of a monosaccharide (or derivative) by a ceramide group.
Identifier: GO:0046477
Synonyms: glycosylceramide breakdown; glycosylceramide catabolism; glycosylceramide degradation
Parent terms: is a glycosylceramide metabolic process; is a glycosphingolipid catabolic process; is a ceramide catabolic process
Child terms with annotated genes: glucosylceramide catabolic process (3); galactosylceramide catabolic process (3)
